Organism: Rattus norvegicus
Source: Alliance of Genome Resources disease annotations
Evidence codes: IEA electronic annotation

Associated genes (3):
- Mcoln1 (mucolipin TRP cation channel 1): implicated via orthology, IEA based on MCOLN1 (Hsa), Mcoln1 (Mmu), Trpml (Dme), cup-5 (Cel)
- Mcoln3 (mucolipin TRP cation channel 3): implicated via orthology, IEA based on Trpml (Dme), cup-5 (Cel)
- Mcoln2 (mucolipin TRP cation channel 2): implicated via orthology, IEA based on Trpml (Dme), cup-5 (Cel)

Disease: mucolipidosis type IV
A mucolipidosis that is characterized by delayed development and vision impairment that worsens over time.
Identifier: DOID:0080490
Synonyms: ML4; ML IV; Mucolipidosis IV; mucolipidosis type 4; type IV mucolipidoses
Parent terms: is a mucolipidosis
